Organism: Homo sapiens
Source: Harmonizome dataset TISSUES Experimental Tissue Protein Expression Evidence Scores
Set type: tissue
Association: protein-tissue associations by integrating evidence from experimental studies
Measurement: association by data aggregation

Genes (532):
MT-ATP8, ACTC1, MYL2, MYL7, MYL12A, MYOZ2, CRYAB, B2M, ANKRD1, TCAP, FABP3, NPM1, ACTA1, TMSB4XP8, NPPB, TNNI3, TNNC1, S100A1, TMSB4X, MYH7, DES, ALDOA, PDE4DIP, TNNT2, MB,
NPPA, TPM1, FUS, NUCLEOLIN, GCDH, PGAM2, AOPEP, ATP5MJ, RHOQ, CAPNS1, PTX3, CLU, PDLIM5, SLMAP, PDLIM1, SRL, QKI, SLC25A3, SERPINE2, SERPINE1, RTN4, PKP2, PDLIM3, UGP2, PGAM4,
ACTG1, CFL1, COX4I1, ATP6V0E1, UQCRC2, ATP5MG, UQCRC1, NDRG2, NDRG4, SRSF5, SRSF6, AKAP1, CFL2, LDHB, LDHA, IDH2, RPS15A, IFITM3, RPL41, NEXN, SEPTIN2, SARAF, CSRP3, NFE2L1, CYB5R3,
TRAP1, GUK1, SRP14, SLIRP, CD151, RPL38, RPL39, RPL36, RPL34, RPL35, RPL32, RPL30, GPI, BSG, POSTN, NDUFA6, NDUFA5, NDUFA3, EIF4G2, GAPDH, CRIP2, TRDN, MDM2, CD63, ISCU,
SERPINF1, OXCT1, MYL6B, CD74, RABGAP1L, TPM2, ETFA, ETFB, SH3RF2, NDUFA1, NDUFA8, CMYA5, ATP5MK, NUP210L, CCN2, HADHB, LMO7, ATPAF1, CCL2, SQSTM1, PDZD9, NRAP, MYBPC3, MDH2, MDH1,
RPLP0, RPLP1, FBLN1, ALYREF, TGFBI, MYOM2, MYOM1, MFAP4, SNX3, RPL27A, PGAM1, SELENOW, EML6, NNT, DLD, RPLP2, SYNPO2L, RPL36A, SRPX, HSPA5, HSPA9, HSPA8, RPS4X, SLC25A5, SLC25A4,
RPS7, RPS6, RPS5, RPS3, RPS2, VDAC3, VDAC1, RPS9, HSP90AA1, DSTN, PALLD, COX8A, RBPMS, CST3, LAMTOR5, CYCS, ANAPC16, RTL8C, RPS27A, NDUFV1, DYNLRB1, SERPING1, CYC1, THBS4, RPS8,
RPL29, RPL28, BZW2, LDB3, ATP5MC1, TPT1, MYH1, MYH6, APLP2, ADPRHL1, GPX3, GPX4, RCAN2, RPL10A, BGN, SUCLG1, PEA15, PLN, RPL24, RPL27, RPL26, RPL23, SMPX, NEBL, DECR1,
COMMD1, COL3A1, NDUFB10, GOT2, GOT1, BMP10, ACTA2, NDUFS5, NDUFS2, SLC25A11, COX6B1, MRFAP1, SNX22, PARK7, NDUFA10, IDH3A, VIM, AP2M1, CSDE1, COL1A1, ARF1, CKB, CKM, EIF4A2, RPS18,
NDUFS4, EEF2, COX7A1, COX7A2, TENT4A, COX7C, RPS13, RPS12, RPS11, RPS17, RPS16, RPS15, RPS14, RPS19, HSP90AB1, UQCC2, RPS26P6, A2M, FAU, HNRNPA2B1, PCBP2, NDUFAB1, SPARCL1, ATP5PB, GABARAPL1,
GABARAPL2, GSN, GSTK1, ELOB, C7, CS, C12orf57, SF3A1, CDK9, RPL15, RPL17, RPL10, RPL11, RPL13, RPL18, RPL19, MORF4L2, SAT1, PLEKHA7, PPP2R1A, NDUFC2, HSPB6, NUCB1, COX6C, HNRNPC,
CD59, CAMTA1, OAZ1, EEF1D, RPL8, RPL9, RPL6, RPL4, RPL5, RPL3, ACO2, ITM2B, EDF1, HNRNPM, CKAP4, RPS26, RPS24, RPS25, RPS23, RPS20, RPS21, RPS28, RPS29, COX6A2, SNX32,
PEBP1, PFKM, SNURF, PGK1, ECH1, FIS1, IGFBP7, TXNIP, SBDS, PRKACA, MFGE8, OGDH, H3-3A, ATP5F1A, LMNA, H2AZ1, LGALS3BP, ACADVL, CAV2, CAV1, APP, PSAP, LAPTM4A, HHATL, RACK1,
FHL2, FHL1, FTH1, S100A11, S100A10, S100A13, UBL5, PSMD8, DKK3, HDAC2, CTNNA1, MRPS28, LMOD2, CALM2, TIMP1, FTL, ACTN2, ABLIM1, COX5A, COX5B, MPC1, SLN, TUBA1B, TUBA1A, EEF1A1,
EEF1A2, CALR, CALU, CASQ2, MGP, CALM1, RPL36AL, TAGLN, ATP5F1C, PSMB7, PSMB4, ENO1, ENO3, SORBS1, SORBS2, GHITM, RPL17P9, RPL18A, LAMB2, PAM, DCN, MXRA7, ITGB1, MAP3K20, HNRNPL,
MAP4, DYNLL1, MLIP, COL1A2, EIF1B, RPL37A, DSC2, SOD2, SOD1, PKIG, RPSA2, YWHAE, TLE5, PDHA1, CKMT2, RGS5, YBX1, YBX3, HIGD2A, UBA52, TPI1, CTSB, CTSD, GLUL, CNBP,
YWHAQ, SYNPO, NIPSNAP2, CAST, PRDX5, PRDX3, PRDX2, PRDX1, IFI27, CD36, ACADM, RHOC, RHOA, HRC, RBFOX2, RNASEK, RNASE1, TOMM20, PRDX6, DBI, ANXA1, ANXA5, PGM5, RPL35A, PPP1R12B,
NMRK2, CALD1, EFEMP1, POPDC2, LPL, KIF1C, SPARC, DBNDD2, CIRBP, RPL37, RPL31, ATP2A2, LGALS1, HSP90B1, ACAT1, FN1, GNAS, UBE2B, C1R, EIF1, S100A6, LUM, RPS3A, KIF23, PFDN5,
ATP5MC2, ATP5MC3, NDUFB9, NDUFB8, NDUFB7, NDUFB5, NDUFB4, NDUFB3, NDUFB2, NDUFB1, P4HB, GABARAP, MYL6, MYL4, MYL3, MYL9, DTNA, EIF3L, ATP5PF, MGST3, TMSB10, ATXN10, MYL12B, NAP1L1, KANK2,
CANX, PTGDS, AK1, SKP1, TECRL, TIMP3, DDX5, ATP5MF, TMEM59, ATP5IF1, ATP5ME, ATP5PD, ATP5PO, ME2, ATP5F1B, CMTM2, NDUFA11, NDUFA12, NDUFA13, SMYD2, HSPB7, HSPB3, HSPB1, HSPB8, ACTB,
MMP1, UQCRQ, UQCRH, UQCRB, BTF3, GPNMB, GSTP1, SDHA, SDHB, CAPZB, TOMM6, GSTO1, HMGB1, TGM2, EIF3H, SVIL, MFN2, FSTL1, UBB, UBC, FGF12, DAZAP2, AQP1, PKM, H3-4,
ALDH2, UQCR10, ASAH1, CD81, ARL6IP5, PRKAR1A, EIF3K

Set: cardiac muscle
The principal muscle tissue of the vertebrate heart made up of striated fibers that appear to be separated from each other under the electron microscope but that function in long-term rhythmic contraction as if in protoplasmic continuity. (BRENDA Tissue and Enzyme Source Ontology, BTO_0000199)
